Organism: Homo sapiens
Source: Human Reference Atlas ASCT+B tables
Organ: trachea

Gene markers (1):
- NRXN1 (neurexin 1)

Cell type: non-myelinating Schwann cell, trachea
Located in: pulmonary nerve plexus
